PAK6 (p21 (RAC1) activated kinase 6)
Homo sapiens, KEA3, HIPPIE library

Content: binding partners from HIPPIE

Interacting proteins (32):
AKT1 APP AR ARHGEF7 CDC42 CDH1 CDK1 DAPK1 ESR1 FBXO7 HSP90AA1 HSP90AB1 LNX1 LRRK1 LRRK2 MAPK14 MDM2 MYLK MYLK2 NEK6 PAK4 PKM PTPRD RAC1 RAF1
RHOJ SEMA3B SNX2 TPD52L1 YWHAG YWHAQ YWHAZ
